# abdominal 7 neuroblast NB5-2

Organism: Drosophila melanogaster
Source: FlyBase phenotype annotations (phenotypic class, or the anatomical structure affected)

Any neuroblast NB5-2 (FBbt:00001376) that is part of some abdominal segment 7 (FBbt:00000028).

Genes whose perturbation gives this phenotype (1):
- mud (mushroom body defect): mud<2> PMID:8313986

Identifier: FBbt:00003615
Synonyms: A7 neuroblast 6; A7 neuroblast NB5-2; abdominal 7 neuroblast 6; abdominal 7 neuroblast NB5-2; abdominal 7 ventro-medial neuroblast; neuroblast 6 of abdominal segment 7
Parent terms: is a abdominal neuroblast NB5-2; is a anterior abdominal neuroblast; part of abdominal segment 7
